Organism: Gallus gallus
Source: Gene Ontology annotations
Aspect: biological process
Evidence codes: IEA electronic annotation

Genes annotated directly (1):
- STUB1 (STIP1 homology and U-box containing protein 1): involved in, IEA

GO term: positive regulation of chaperone-mediated protein complex assembly
Any process that increases the frequency, rate, or extent of chaperone-mediated protein complex assembly. Chaperone-mediated protein complex assembly is the aggregation, arrangement and bonding together of a set of components to form a protein complex, mediated by chaperone molecules that do not form part of the finished complex.
Identifier: GO:0090035
Parent terms: is a positive regulation of protein-containing complex assembly; is a regulation of chaperone-mediated protein complex assembly
Regulates: positively regulates chaperone-mediated protein complex assembly
